# congenital stromal corneal dystrophy

Organism: Homo sapiens
Source: GenCC gene-disease validity submissions

Genes (2):
- SPARCL1 (SPARC like 1): supportive (autosomal dominant, Orphanet) PMID:39169229
- DCN (decorin): moderate (autosomal dominant, Ambry Genetics); strong (autosomal dominant, Labcorp Genetics (formerly Invitae)) PMID:15671264 PMID:16935612; supportive (autosomal dominant, Orphanet) PMID:15671264 PMID:20301741; definitive (autosomal dominant, G2P) PMID:11805522 PMID:15671264; 1 more

Identifier: MONDO:0012401
